# Elevated expression in Ependymal cells (cell type) (part 1 of 3)

Organism: Homo sapiens
Source: Human Protein Atlas

Genes (1388):
- CRB2: (cell type enhanced, 102.6 nCPM)
- ZBTB4 (zinc finger and BTB domain containing 4): (cell type enhanced, 37.5 nCPM)
- OSTN: (cell type enhanced, 6.5 nCPM)
- DRC7: (group enriched, 105.0 nCPM)
- C11orf52: (cell type enhanced, 1.7 nCPM)
- CFAP96: (group enriched, 545.8 nCPM)
- TRPS1: (cell type enhanced, 1106.5 nCPM)
- TUT1: (cell type enhanced, 4.1 nCPM)
- CNTRL: (cell type enhanced, 253.1 nCPM)
- CFAP43: (group enriched, 1937.6 nCPM)
- CHST5: (cell type enhanced, 13.8 nCPM)
- CRB1: (cell type enhanced, 1470.5 nCPM)
- RTEL1: (cell type enhanced, 6.0 nCPM)
- LYNX1 (Ly6/neurotoxin 1): (cell type enhanced, 6.0 nCPM)
- ZKSCAN7: (cell type enhanced, 6.9 nCPM)
- GP1BB: (cell type enhanced, 18.3 nCPM)
- SLC25A51: (group enriched, 13.8 nCPM)
- A1BG: (cell type enhanced, 16.5 nCPM)
- RNASEK (ribonuclease K): (cell type enhanced, 43.4 nCPM)
- NEBL: (cell type enhanced, 1682.0 nCPM)
- HRK: (cell type enhanced, 35.7 nCPM)
- CEP83: (cell type enhanced, 461.7 nCPM)
- ADGRL1: (cell type enhanced, 31.7 nCPM)
- ZBTB22 (zinc finger and BTB domain containing 22): (cell type enhanced, 9.5 nCPM)
- GALT: (cell type enhanced, 15.6 nCPM)
- LRRC71: (cell type enhanced, 66.7 nCPM)
- C11orf16: (cell type enhanced, 65.5 nCPM)
- BBOF1: (cell type enhanced, 264.8 nCPM)
- NCAM2 (neural cell adhesion molecule 2): (cell type enhanced, 975.9 nCPM)
- MYCBPAP: (cell type enhanced, 54.2 nCPM)
- NPIPA7: (cell type enhanced, 1.6 nCPM)
- SOX11: (cell type enhanced, 7.3 nCPM)
- METRNL: (cell type enhanced, 15.8 nCPM)
- ZIC3: (cell type enhanced, 1.8 nCPM)
- CEP43: (cell type enhanced, 247.4 nCPM)
- BEST4: (cell type enhanced, 40.2 nCPM)
- POU5F1B: (cell type enhanced, 1.8 nCPM)
- UBE2W: (cell type enhanced, 82.4 nCPM)
- VWA5B1: (cell type enhanced, 223.0 nCPM)
- TPBG (trophoblast glycoprotein): (cell type enhanced, 9.3 nCPM)
- CACHD1: (cell type enhanced, 396.3 nCPM)
- SDCCAG8: (cell type enhanced, 299.5 nCPM)
- LOC112694756: (cell type enhanced, 14.6 nCPM)
- DRD1: (group enriched, 18.2 nCPM)
- SEMA5B (semaphorin 5B): (cell type enhanced, 37.4 nCPM)
- MNS1: (cell type enhanced, 226.3 nCPM)
- ENSG00000285082: (cell type enhanced, 44.6 nCPM)
- STOX1: (cell type enhanced, 93.1 nCPM)
- COL8A1: (cell type enhanced, 458.3 nCPM)
- SENP3: (group enriched, 10.2 nCPM)
- CNGA4: (cell type enhanced, 18.9 nCPM)
- LRRC37A3 (leucine rich repeat containing 37 member A3): (cell type enhanced, 110.1 nCPM)
- C13orf46 (chromosome 13 open reading frame 46): (cell type enhanced, 2.3 nCPM)
- ANO8: (cell type enhanced, 24.8 nCPM)
- LRP6: (cell type enhanced, 194.3 nCPM)
- SNX31: (cell type enhanced, 54.0 nCPM)
- PRKD1: (cell type enhanced, 619.6 nCPM)
- TMEM163: (cell type enhanced, 295.8 nCPM)
- FOXJ1: (cell type enhanced, 145.6 nCPM)
- FAM43B: (cell type enhanced, 3.8 nCPM)
- PIK3R2: (group enriched, 21.2 nCPM)
- CFAP97D2: (cell type enhanced, 205.4 nCPM)
- SPATA6L: (cell type enhanced, 430.2 nCPM)
- SMG8: (cell type enhanced, 3.9 nCPM)
- ODAD3: (cell type enhanced, 55.7 nCPM)
- KANSL1 (KAT8 regulatory NSL complex subunit 1): (cell type enhanced, 642.6 nCPM)
- FZD3: (cell type enhanced, 380.9 nCPM)
- MEIG1: (cell type enhanced, 24.6 nCPM)
- PLXNB1: (cell type enhanced, 95.7 nCPM)
- ARHGAP39: (cell type enhanced, 107.3 nCPM)
- ACAD11: (cell type enhanced, 122.7 nCPM)
- PEX26 (peroxisomal biogenesis factor 26): (cell type enhanced, 12.5 nCPM)
- KAZN: (cell type enhanced, 1637.5 nCPM)
- IDS: (cell type enhanced, 106.8 nCPM)
- CFAP45: (cell type enhanced, 144.2 nCPM)
- AJUBA: (cell type enhanced, 9.8 nCPM)
- TLCD4: (cell type enhanced, 20.5 nCPM)
- MED12L: (cell type enhanced, 409.7 nCPM)
- ANKFN1: (cell type enhanced, 809.6 nCPM)
- C20orf96: (cell type enhanced, 110.6 nCPM)
- CERKL: (cell type enhanced, 153.6 nCPM)
- KCNJ4: (cell type enhanced, 11.7 nCPM)
- PRDM6: (cell type enhanced, 31.1 nCPM)
- FGF2: (cell type enhanced, 80.4 nCPM)
- MYO3A (myosin IIIA): (cell type enhanced, 129.1 nCPM)
- FAM81B: (cell type enhanced, 238.0 nCPM)
- SAPCD1: (cell type enhanced, 10.6 nCPM)
- PATL2: (cell type enhanced, 14.4 nCPM)
- FANK1: (cell type enhanced, 605.1 nCPM)
- TMEM121: (cell type enhanced, 17.9 nCPM)
- ZNF443: (cell type enhanced, 3.2 nCPM)
- CEP97: (cell type enhanced, 84.6 nCPM)
- PLSCR3: (group enriched, 3.0 nCPM)
- GALNS: (cell type enhanced, 104.8 nCPM)
- SYNCRIP (synaptotagmin binding cytoplasmic RNA interacting protein): (cell type enhanced, 32.7 nCPM)
- EFCC1: (cell type enhanced, 19.0 nCPM)
- KIAA0319: (cell type enhanced, 277.2 nCPM)
- LRGUK: (cell type enhanced, 544.1 nCPM)
- ZNF19: (cell type enhanced, 224.0 nCPM)
- SPATA17 (spermatogenesis associated 17): (group enriched, 1025.4 nCPM)
- OTUD1: (cell type enhanced, 4.4 nCPM)
- CCDC13: (cell type enhanced, 69.4 nCPM)
- RFX4: (cell type enhanced, 415.8 nCPM)
- PTPRCAP: (cell type enhanced, 2.6 nCPM)
- TAP2 (transporter 2, ATP binding cassette subfamily B member): (cell type enhanced, 5.2 nCPM)
- PTGDR: (cell type enhanced, 22.8 nCPM)
- TIGD4: (cell type enhanced, 53.4 nCPM)
- RFLNB: (cell type enhanced, 5.0 nCPM)
- NAT14: (cell type enhanced, 50.2 nCPM)
- CMSS1: (cell type enhanced, 1030.2 nCPM)
- LMO2: (cell type enhanced, 222.4 nCPM)
- DCP1B: (cell type enhanced, 52.4 nCPM)
- CD109: (cell type enhanced, 127.3 nCPM)
- LRRC49: (cell type enhanced, 187.2 nCPM)
- ABI3BP: (cell type enhanced, 201.3 nCPM)
- AMACR: (cell type enhanced, 12.2 nCPM)
- HAUS7: (cell type enhanced, 4.2 nCPM)
- ADGRA1: (cell type enhanced, 28.2 nCPM)
- WDFY1: (cell type enhanced, 38.2 nCPM)
- IRF6: (cell type enhanced, 6.1 nCPM)
- RBSN: (cell type enhanced, 23.4 nCPM)
- MFHAS1: (cell type enhanced, 100.7 nCPM)
- TOP3A: (cell type enhanced, 16.0 nCPM)
- C14orf180: (cell type enhanced, 12.1 nCPM)
- PIRT: (group enriched, 16.3 nCPM)
- DNAH1: (cell type enhanced, 106.7 nCPM)
- SRSF6: (cell type enhanced, 49.9 nCPM)
- COL4A5 (collagen type IV alpha 5 chain): (cell type enhanced, 316.9 nCPM)
- NUP62CL: (cell type enhanced, 47.2 nCPM)
- DPP6: (cell type enhanced, 1743.1 nCPM)
- GAGE10 (G antigen 10): (cell type enhanced, 11.7 nCPM)
- OCA2: (cell type enhanced, 184.1 nCPM)
- PRXL2B: (cell type enhanced, 9.4 nCPM)
- BDH1: (cell type enhanced, 41.8 nCPM)
- ABAT: (cell type enhanced, 173.2 nCPM)
- DYDC2: (cell type enhanced, 82.8 nCPM)
- MAPK4 (mitogen-activated protein kinase 4): (cell type enhanced, 229.4 nCPM)
- NKD2: (cell type enhanced, 2.1 nCPM)
- SYS1 (SYS1 golgi trafficking protein): (cell type enhanced, 16.1 nCPM)
- RIBC2: (cell type enhanced, 47.5 nCPM)
- RFX2: (cell type enhanced, 666.7 nCPM)
- HHATL: (cell type enhanced, 12.7 nCPM)
- LRRC3B: (cell type enhanced, 163.0 nCPM)
- PLCH1 (phospholipase C eta 1): (cell type enhanced, 496.1 nCPM)
- AKNAD1: (cell type enhanced, 35.5 nCPM)
- BBS1: (group enriched, 65.3 nCPM)
- FBXL13: (cell type enhanced, 459.4 nCPM)
- TMEM217 (transmembrane protein 217): (cell type enhanced, 5.9 nCPM)
- DMRT3: (cell type enhanced, 9.2 nCPM)
- XNDC1N (XRCC1 N-terminal domain containing 1, N-terminal like): (cell type enhanced, 34.5 nCPM)
- C7orf57: (cell type enhanced, 137.5 nCPM)
- SLX1A: (cell type enhanced, 2.2 nCPM)
- LRRC34: (cell type enhanced, 79.0 nCPM)
- LRRC56: (cell type enhanced, 12.6 nCPM)
- STK32A: (cell type enhanced, 161.1 nCPM)
- FAM184A: (cell type enhanced, 471.1 nCPM)
- ZNF623: (cell type enhanced, 9.5 nCPM)
- POLR3E: (cell type enhanced, 22.8 nCPM)
- MTNR1B: (cell type enhanced, 2.3 nCPM)
- EXOSC4: (cell type enhanced, 3.0 nCPM)
- SLC7A4: (cell type enhanced, 1.1 nCPM)
- KATNAL2: (cell type enhanced, 254.7 nCPM)
- TNFRSF6B: (cell type enhanced, 4.5 nCPM)
- CCDC144A: (cell type enhanced, 13.3 nCPM)
- SPAG8: (group enriched, 323.4 nCPM)
- SCLY: (group enriched, 29.1 nCPM)
- CEP162 (centrosomal protein 162): (cell type enhanced, 172.6 nCPM)
- C1orf87: (group enriched, 262.8 nCPM)
- FREM1: (cell type enhanced, 157.3 nCPM)
- GOLGA8M: (cell type enhanced, 5.6 nCPM)
- CCDC138: (cell type enhanced, 200.0 nCPM)
- SYT11: (cell type enhanced, 85.8 nCPM)
- PCDHGB6: (cell type enhanced, 3.5 nCPM)
- WDR86 (WD repeat domain 86): (cell type enhanced, 70.9 nCPM)
- PAM16 (presequence translocase associated motor 16): (cell type enhanced, 20.5 nCPM)
- CFAP54: (cell type enhanced, 3174.7 nCPM)
- NKAIN3: (cell type enhanced, 242.0 nCPM)
- MED22: (cell type enhanced, 6.1 nCPM)
- CCDC81: (cell type enhanced, 198.4 nCPM)
- MED17: (cell type enhanced, 22.2 nCPM)
- DRD4: (cell type enhanced, 15.1 nCPM)
- PCYT1B (phosphate cytidylyltransferase 1B, choline): (cell type enhanced, 63.7 nCPM)
- CPNE2 (copine 2): (cell type enhanced, 87.1 nCPM)
- PLEKHA7 (pleckstrin homology domain containing A7): (cell type enhanced, 619.0 nCPM)
- CEP112: (cell type enhanced, 518.4 nCPM)
- DUSP18: (cell type enhanced, 111.9 nCPM)
- LOX: (cell type enhanced, 32.8 nCPM)
- NYAP1: (cell type enhanced, 14.1 nCPM)
- JMJD7: (cell type enhanced, 1.9 nCPM)
- IL5RA: (cell type enhanced, 90.1 nCPM)
- BORCS7: (cell type enhanced, 33.9 nCPM)
- LENG9: (cell type enhanced, 8.7 nCPM)
- ATAT1 (alpha tubulin acetyltransferase 1): (cell type enhanced, 25.9 nCPM)
- MISP3: (cell type enhanced, 18.0 nCPM)
- TEX15: (cell type enhanced, 88.7 nCPM)
- TSNAX: (group enriched, 36.3 nCPM)
- RFX3: (cell type enhanced, 2321.0 nCPM)
- STK36: (cell type enhanced, 43.9 nCPM)
- C7orf25: (group enriched, 3.5 nCPM)
- GET4: (group enriched, 14.5 nCPM)
- TMEM254: (cell type enhanced, 93.9 nCPM)
- GBGT1: (cell type enhanced, 3.2 nCPM)
- SIAH3: (cell type enhanced, 16.4 nCPM)
- LRRC4B: (cell type enhanced, 69.1 nCPM)
- SLC22A15: (cell type enhanced, 194.8 nCPM)
- IL16: (cell type enhanced, 233.4 nCPM)
- AARSD1: (group enriched, 14.2 nCPM)
- ASB14 (ankyrin repeat and SOCS box containing 14): (cell type enhanced, 67.3 nCPM)
- KIAA1549L: (cell type enhanced, 157.7 nCPM)
- NRN1L: (cell type enhanced, 1.3 nCPM)
- DOK5: (cell type enhanced, 175.4 nCPM)
- RNLS: (cell type enhanced, 254.4 nCPM)
- MANSC1: (cell type enhanced, 23.6 nCPM)
- HSPA1B: (group enriched, 337.4 nCPM)
- FAM47E: (cell type enhanced, 48.6 nCPM)
- SOX9: (cell type enhanced, 223.1 nCPM)
- LRRN2: (cell type enhanced, 89.4 nCPM)
- DPYSL3: (cell type enhanced, 416.4 nCPM)
- ADGRB2: (cell type enhanced, 17.0 nCPM)
- AMELY: (cell type enhanced, 1.1 nCPM)
- MRNIP: (cell type enhanced, 60.8 nCPM)
- ST8SIA1: (cell type enhanced, 397.8 nCPM)
- NME9: (cell type enhanced, 263.8 nCPM)
- KIF17: (cell type enhanced, 41.8 nCPM)
- WDR35: (cell type enhanced, 189.6 nCPM)
- CFAP251: (group enriched, 363.9 nCPM)
- DRC8: (cell type enhanced, 865.0 nCPM)
- SERPINI2 (serpin family I member 2): (cell type enhanced, 620.9 nCPM)
- CNTN3: (cell type enhanced, 481.6 nCPM)
- MUSK: (cell type enhanced, 194.2 nCPM)
- NELFA: (cell type enhanced, 222.7 nCPM)
- ATP6V0C (ATPase H+ transporting V0 subunit c): (cell type enhanced, 68.7 nCPM)
- GSK3A: (cell type enhanced, 9.0 nCPM)
- SLC27A6: (cell type enhanced, 99.6 nCPM)
- NXNL2: (cell type enhanced, 22.7 nCPM)
- NRXN1: (cell type enhanced, 1563.6 nCPM)
- CLVS1: (cell type enhanced, 150.0 nCPM)
- CIT: (cell type enhanced, 132.8 nCPM)
- PCDHGB7 (protocadherin gamma subfamily B, 7): (cell type enhanced, 1.6 nCPM)
- BBS5: (cell type enhanced, 129.1 nCPM)
- FAM167A: (cell type enhanced, 9.1 nCPM)
- FSIP1: (cell type enhanced, 234.9 nCPM)
- CSNK1G1: (cell type enhanced, 115.4 nCPM)
- SYT12: (cell type enhanced, 15.7 nCPM)
- TTLL5: (cell type enhanced, 491.2 nCPM)
- OR12D1: (cell type enriched, 16.6 nCPM)
- CHST6 (carbohydrate sulfotransferase 6): (cell type enhanced, 44.2 nCPM)
- SYT16: (cell type enhanced, 113.8 nCPM)
- NEURL4: (cell type enhanced, 7.5 nCPM)
- TVP23C: (group enriched, 232.5 nCPM)
- DNAAF11: (cell type enhanced, 440.4 nCPM)
- GRIN2A (glutamate ionotropic receptor NMDA type subunit 2A): (cell type enhanced, 474.4 nCPM)
- LRRC23: (cell type enhanced, 177.0 nCPM)
- LRRC10B: (cell type enhanced, 32.4 nCPM)
- AGBL3: (cell type enhanced, 120.1 nCPM)
- BLOC1S5 (biogenesis of lysosomal organelles complex 1 subunit 5): (cell type enhanced, 4.8 nCPM)
- GABRG1: (cell type enhanced, 383.4 nCPM)
- CLYBL (citramalyl-CoA lyase): (cell type enhanced, 266.7 nCPM)
- RABGEF1: (group enriched, 158.0 nCPM)
- RNF229: (cell type enhanced, 5.5 nCPM)
- IFT70B: (cell type enhanced, 18.0 nCPM)
- PAMR1: (cell type enhanced, 666.9 nCPM)
- DLEC1: (group enriched, 238.7 nCPM)
- ZIC1: (cell type enhanced, 285.8 nCPM)
- ECT2L: (cell type enhanced, 226.3 nCPM)
- RSPO4: (cell type enhanced, 51.8 nCPM)
- RPH3A: (cell type enhanced, 151.6 nCPM)
- NRL: (cell type enhanced, 3.9 nCPM)
- PTGES3L: (cell type enhanced, 3.0 nCPM)
- PPM1E: (cell type enhanced, 268.3 nCPM)
- UBE3D: (cell type enhanced, 603.1 nCPM)
- EXPH5: (cell type enhanced, 251.4 nCPM)
- CDH4: (cell type enhanced, 107.7 nCPM)
- MMP11: (cell type enhanced, 1.3 nCPM)
- APC: (cell type enhanced, 304.0 nCPM)
- THTPA: (cell type enhanced, 5.0 nCPM)
- CFAP299: (cell type enhanced, 5123.3 nCPM)
- FOXG1 (forkhead box G1): (cell type enhanced, 20.4 nCPM)
- OR2H1: (group enriched, 5.1 nCPM)
- MEPCE (methylphosphate capping enzyme): (cell type enhanced, 9.9 nCPM)
- ULK4: (cell type enhanced, 1531.4 nCPM)
- DNAAF1: (cell type enhanced, 656.2 nCPM)
- SRCIN1: (cell type enhanced, 65.0 nCPM)
- TSGA10: (cell type enhanced, 770.1 nCPM)
- C1QTNF4: (cell type enhanced, 7.2 nCPM)
- ZDBF2: (cell type enhanced, 52.4 nCPM)
- TTC6: (cell type enhanced, 949.0 nCPM)
- RBM14 (RNA binding motif protein 14): (group enriched, 48.5 nCPM)
- TLCD2: (cell type enhanced, 1.4 nCPM)
- DYNC2H1: (cell type enhanced, 1088.9 nCPM)
- IFT88 (intraflagellar transport 88): (cell type enhanced, 505.2 nCPM)
- TUBB2B: (cell type enhanced, 100.9 nCPM)
- IL17RC: (cell type enhanced, 16.4 nCPM)
- CDH11 (cadherin 11): (cell type enhanced, 181.8 nCPM)
- FPGT (fucose-1-phosphate guanylyltransferase): (cell type enhanced, 57.2 nCPM)
- DHRS11: (cell type enhanced, 7.1 nCPM)
- PRR3: (cell type enhanced, 20.3 nCPM)
- DDX51: (cell type enhanced, 8.1 nCPM)
- RAB36: (cell type enhanced, 33.4 nCPM)
- COLQ: (cell type enhanced, 137.9 nCPM)
- METRN: (cell type enhanced, 451.0 nCPM)
- TM9SF1: (group enriched, 24.8 nCPM)
- KLHL32 (kelch like family member 32): (cell type enhanced, 590.4 nCPM)
- CORT: (cell type enhanced, 2.6 nCPM)
- GTF2H4: (cell type enhanced, 3.8 nCPM)
- SLC22A17: (cell type enhanced, 127.1 nCPM)
- DYNC2LI1: (cell type enhanced, 202.5 nCPM)
- PCDHB14 (protocadherin beta 14): (group enriched, 10.1 nCPM)
- CXXC4: (cell type enhanced, 71.0 nCPM)
- NME7: (cell type enhanced, 394.4 nCPM)
- IPO4: (cell type enhanced, 3.2 nCPM)
- ARX: (cell type enhanced, 28.7 nCPM)
- MKRN3 (makorin ring finger protein 3): (cell type enhanced, 60.3 nCPM)
- KY: (cell type enhanced, 35.1 nCPM)
- DUS4L: (cell type enhanced, 7.8 nCPM)
- INTU: (cell type enhanced, 422.4 nCPM)
- CNTNAP3B: (cell type enhanced, 97.3 nCPM)
- OSBPL6: (cell type enhanced, 338.1 nCPM)
- SH3GL3: (cell type enhanced, 205.6 nCPM)
- BOC: (cell type enhanced, 186.0 nCPM)
- DNAH7: (cell type enhanced, 1863.8 nCPM)
- ZNF285: (group enriched, 5.5 nCPM)
- TMEM231: (cell type enriched, 79.1 nCPM)
- WNT16: (cell type enhanced, 4.0 nCPM)
- MRPS18B: (cell type enhanced, 13.0 nCPM)
- GSTT2: (cell type enhanced, 3.1 nCPM)
- ENSG00000285953: (cell type enhanced, 11.7 nCPM)
- VPS11: (cell type enhanced, 7.8 nCPM)
- SLC6A11: (cell type enhanced, 37.7 nCPM)
- IFRD1: (cell type enhanced, 66.9 nCPM)
- CHD1L: (cell type enhanced, 58.1 nCPM)
- CFAP221: (cell type enhanced, 688.0 nCPM)
- SCN1A (sodium voltage-gated channel alpha subunit 1): (cell type enhanced, 573.7 nCPM)
- SOX21: (cell type enhanced, 14.4 nCPM)
- MRPS24: (cell type enhanced, 15.2 nCPM)
- NKX6-1: (cell type enhanced, 9.3 nCPM)
- CRLS1: (cell type enhanced, 51.8 nCPM)
- DNAAF8: (cell type enhanced, 38.9 nCPM)
- MMEL1 (membrane metalloendopeptidase like 1): (cell type enhanced, 9.7 nCPM)
- TAPBP: (cell type enhanced, 50.6 nCPM)
- ZDHHC11: (cell type enhanced, 132.7 nCPM)
- RABL2A: (cell type enhanced, 222.8 nCPM)
- SERTAD4 (SERTA domain containing 4): (cell type enhanced, 4.3 nCPM)
- KCTD16: (cell type enhanced, 152.0 nCPM)
- STN1: (cell type enhanced, 16.4 nCPM)
- TREX1: (cell type enhanced, 8.7 nCPM)
- LAMA1 (laminin subunit alpha 1): (cell type enhanced, 220.6 nCPM)
- DRC3 (dynein regulatory complex subunit 3): (cell type enhanced, 311.1 nCPM)
- AADACL2: (group enriched, 6.2 nCPM)
- SALL1: (cell type enhanced, 19.5 nCPM)
- ZNF214: (cell type enhanced, 47.3 nCPM)
- DPY19L2: (cell type enhanced, 176.5 nCPM)
- SULT1A3: (cell type enhanced, 1.6 nCPM)
- GJA1: (cell type enhanced, 288.7 nCPM)
- ALDOA (aldolase, fructose-bisphosphate A): (cell type enhanced, 83.8 nCPM)
- PSEN2: (cell type enhanced, 5.4 nCPM)
- MATN2: (cell type enhanced, 187.7 nCPM)
- HOGA1: (cell type enhanced, 38.8 nCPM)
- DYNC2I1: (cell type enhanced, 695.7 nCPM)
- KCTD11: (cell type enhanced, 3.8 nCPM)
- EFNB3: (cell type enhanced, 22.0 nCPM)
- SMN2: (cell type enhanced, 7.4 nCPM)
- ACKR2: (cell type enhanced, 7.1 nCPM)
- MAD1L1: (cell type enhanced, 37.5 nCPM)
- RASA3: (cell type enhanced, 84.9 nCPM)
- ZNF773: (cell type enhanced, 5.4 nCPM)
- ATF7: (cell type enhanced, 106.4 nCPM)
- RSPH1: (group enriched, 586.4 nCPM)
- NR2F1: (cell type enhanced, 144.3 nCPM)
- CCDC125: (cell type enhanced, 54.6 nCPM)
- RAPGEF6: (cell type enhanced, 123.7 nCPM)
- CEP128: (cell type enhanced, 208.7 nCPM)
- PSAT1: (cell type enhanced, 109.9 nCPM)
- TUBA4B: (cell type enhanced, 59.1 nCPM)
- ADGB: (cell type enhanced, 1253.3 nCPM)
- POU3F2: (cell type enhanced, 44.9 nCPM)
- NHLH2: (cell type enhanced, 7.4 nCPM)
- CHMP4A: (group enriched, 9.7 nCPM)
- SGPL1: (cell type enhanced, 46.8 nCPM)
- PYCR2: (cell type enhanced, 21.2 nCPM)
- MRM2: (cell type enhanced, 3.6 nCPM)
- MRAP2: (cell type enhanced, 33.0 nCPM)
- GYG2: (group enriched, 201.9 nCPM)
- FBLN7: (cell type enhanced, 55.2 nCPM)
- AP3S2: (cell type enhanced, 54.0 nCPM)
- FRMPD4: (cell type enhanced, 332.8 nCPM)
- SMOC1: (cell type enhanced, 441.8 nCPM)
- ITPKB: (cell type enhanced, 306.7 nCPM)
- DDX47: (cell type enhanced, 9.2 nCPM)
- ZFTRAF1: (cell type enhanced, 51.1 nCPM)
- ARHGEF26: (group enriched, 260.7 nCPM)
- GNG10: (cell type enhanced, 11.1 nCPM)
- CCR6: (cell type enhanced, 6.6 nCPM)
- PRRT1 (proline rich transmembrane protein 1): (cell type enhanced, 8.4 nCPM)
- TBX22: (group enriched, 2.7 nCPM)
- MOB1B: (cell type enhanced, 307.2 nCPM)
- PRICKLE2: (cell type enhanced, 601.5 nCPM)
- AGBL2: (cell type enriched, 116.6 nCPM)
- LEF1: (cell type enhanced, 107.5 nCPM)
- CHORDC1: (cell type enhanced, 117.8 nCPM)
- PALM2AKAP2 (PALM2 and AKAP2 fusion): (cell type enhanced, 455.4 nCPM)
- ERICH3: (cell type enhanced, 236.5 nCPM)
- NME2: (cell type enhanced, 22.5 nCPM)
- ZBTB9: (cell type enhanced, 6.0 nCPM)
- TTC21A: (cell type enhanced, 156.0 nCPM)
- GAS2L2: (group enriched, 15.0 nCPM)
- DCAF11: (cell type enhanced, 12.8 nCPM)
- FAM135B: (cell type enhanced, 252.5 nCPM)
- TMEM59L: (cell type enhanced, 56.6 nCPM)
- SLC6A16: (cell type enhanced, 127.7 nCPM)
- EYA4: (cell type enhanced, 821.1 nCPM)
- WLS: (cell type enhanced, 405.5 nCPM)
- CORO2B: (cell type enhanced, 292.9 nCPM)
- KCNJ3: (cell type enhanced, 262.3 nCPM)
- SANBR: (cell type enhanced, 135.2 nCPM)
- PBX2: (cell type enhanced, 13.0 nCPM)
- MEGF10: (cell type enhanced, 70.4 nCPM)
- NOX5: (cell type enhanced, 2.5 nCPM)
- NNAT: (cell type enhanced, 321.2 nCPM)
- RPGRIP1L: (cell type enhanced, 270.7 nCPM)
- TNIK: (cell type enhanced, 1069.8 nCPM)
- FKBP2: (cell type enhanced, 38.2 nCPM)
- SRY: (group enriched, 6.0 nCPM)
- DNAI7 (dynein axonemal intermediate chain 7): (cell type enhanced, 589.2 nCPM)
- ADCYAP1R1: (cell type enhanced, 21.7 nCPM)
- BACC1: (cell type enhanced, 9.2 nCPM)
- OTX1: (cell type enhanced, 8.6 nCPM)
- TTYH1: (cell type enhanced, 94.5 nCPM)
- MINDY4: (cell type enhanced, 18.6 nCPM)
- DLL1 (delta like canonical Notch ligand 1): (cell type enhanced, 60.6 nCPM)
- GBX2: (cell type enhanced, 2.2 nCPM)
- CFAP92: (cell type enhanced, 147.7 nCPM)
- LMO3: (cell type enhanced, 281.7 nCPM)
- ANKDD1B: (cell type enhanced, 258.7 nCPM)
- LRP1B (LDL receptor related protein 1B): (cell type enhanced, 1416.4 nCPM)
- SCHIP1: (cell type enhanced, 103.1 nCPM)
- STRADA: (cell type enhanced, 79.2 nCPM)
- EFCAB10: (cell type enhanced, 83.5 nCPM)
- ZNF502: (cell type enhanced, 3.7 nCPM)
- GPM6B: (cell type enhanced, 522.3 nCPM)
- RSPH9: (cell type enhanced, 70.7 nCPM)
- GPC4: (cell type enhanced, 102.5 nCPM)
- KIF5C: (cell type enhanced, 181.2 nCPM)
- LRRC9: (cell type enhanced, 885.1 nCPM)
- SMO: (cell type enhanced, 38.0 nCPM)
- C6orf47: (cell type enhanced, 3.0 nCPM)
- SEPTIN5: (cell type enhanced, 21.5 nCPM)
- DDAH1: (cell type enhanced, 330.8 nCPM)
- PPFIA2 (PPFI scaffold protein A2): (cell type enhanced, 862.3 nCPM)
- OR12D2 (olfactory receptor family 12 subfamily D member 2): (cell type enriched, 8.0 nCPM)
- COL5A1: (cell type enhanced, 89.4 nCPM)
- ENSG00000261130: (cell type enhanced, 1.1 nCPM)
- ANK2: (cell type enhanced, 1554.5 nCPM)
- PCDHGA7: (cell type enhanced, 2.2 nCPM)
- CHKB: (cell type enhanced, 23.3 nCPM)
- PILRB: (cell type enhanced, 40.0 nCPM)
- HAUS3: (cell type enhanced, 1.6 nCPM)
- DCDC2: (cell type enhanced, 369.9 nCPM)
- C10orf67: (cell type enhanced, 110.4 nCPM)
- KAT6B: (cell type enhanced, 141.6 nCPM)
- WDR90: (cell type enhanced, 40.5 nCPM)
